expulsion variant WBPhenotype:0000205
Caenorhabditis elegans, WormEnrichr library Phenotypes WormBase 2018

Set type: genes associated with a phenotype

Genes (11):
aex-1 aex-2 aex-3 aex-4 aex-5 aex-6 dsc-1 exp-1 inx-16 maph-1.1 pop-1
